GO term: death domain binding
Species: Drosophila melanogaster
Database: Gene Ontology annotations
Description: Binding to a death domain of a protein. The death domain (DD) is a homotypic protein interaction module composed of a bundle of six alpha-helices. DD bind each other forming oligomers. Some DD-containing proteins are involved in the regulation of apoptosis and inflammation through their activation of caspases and NF-kappaB.
Identifier: GO:0070513
Parent terms: is a protein domain specific binding
Aspect: molecular function
Evidence codes: IPI physical interaction; ISS sequence or structural similarity

Genes annotated directly (2):
- CG12384 (uncharacterized protein): enables, ISS
- imd (immune deficiency): enables, IPI with Fadd PMID:12433364
